Organism: Homo sapiens
Source: miEAA, miRTarBase mature

microRNAs (18):
hsa-miR-4424, hsa-miR-124-3p, hsa-miR-6840-3p, hsa-miR-548an, hsa-miR-6732-3p, hsa-miR-203b-3p, hsa-miR-4690-3p, hsa-miR-5685, hsa-miR-4319, hsa-miR-4323, hsa-miR-125b-5p, hsa-miR-125a-5p, hsa-miR-3184-3p, hsa-miR-335-5p, hsa-miR-4682, hsa-miR-7158-3p, hsa-miR-1264, hsa-miR-2276-3p

microRNA set: SEC14L3
